Organism: Homo sapiens
Source: Harmonizome
Gene-disease associations sourced from curated repositories, GWAS catalogues, animal models and the scientific literature

## Beta-Malay-Thalassemia
Genes: HBB

## Factor Viii Inactivation
Genes: PROC

## Insufficient Sleep Syndrome
Genes: PTGS1

## Methylcrotonyl-Coa Carboxylase Deficiency
Genes: MCC, MCCC1, MCCC2, MED17, PER2

## Hamster Cholangiocarcinoma
Genes: OSBPL8

## Abnormality Of The Dentate Nucleus
An abnormality of the dentate nucleus. (Human Phenotype Ontology, HP_0100321)
Genes: CYP27A1

## Pyrimidine-Responsive Megaloblastic Anemia
A type of megaloblastic anemia that improves upon administration of pyrimidine supplements such as uridylic acid and cytidylic acid. (Human Phenotype Ontology, HP_0003339)
Genes: UMPS

## Refractory Heart Failure
Genes: SLC5A2

## Poliomyelitis, Preparalytic
Genes: PVR

## Polyp Of Duodenum
Genes: APC, PTGS2, SMAD4, TP53

## Hemolytic Anemia
A type of anemia caused by premature destruction of red blood cells (hemolysis). (Human Phenotype Ontology, HP_0001878)
Genes: ATP11C, GPI, HK1

## Radiation Sickness
Genes: SOD2

## Chromophobe Tumor
Genes: KRT7

## Epithelial Recurrent Erosion Dystrophy
Genes: COL17A1, DNAJC9, TAS2R14, TGFBI, TRIB1

## Digestive System Neuroendocrine Carcinoma
Genes: ASCL1, DLL3, KIT

## Triangular Epiphysis Of The Proximal Phalanx
Genes: GDF5

## Infection By Ascaris Lumbricoides
Genes: ACACA, GPR3

## Twin Placenta
Genes: FLT1, LEP

## Sequoiosis
Genes: GNAO1, HLA-DQB1, HLA-DQB2, HLA-DRB1, RBM45

## Ascending Aortic Rupture
Genes: FOXE3

## Toxic Maculopathy
Genes: ABCA4

## Viral Infection-Induced Rhabdomyolysis
Genes: DGUOK

## Secondary Hemochromatosis
Genes: AICDA, CDAN1, HAMP, HFE, SEC23B, TSPYL2

## Macular Amyloidosis
Genes: OSMR

## Advanced Sleep-Phase Syndrome, Familial
Genes: CLOCK, CSNK1D, PDIK1L, PER2, PER3

## Vertebrobasilar Insufficiency
Genes: EMD

## Plantar Wart
A viral infectious disease that results_in benign epithelial tumors located_in skin of the sole or toes of the foot, has_material_basis_in human papillomavirus (types 1, 2, 4 or 63), has_symptom lesions that appear on the sole of the foot. (Human Disease Ontology, DOID_13775)
Genes: IL1A

## Polyarticular Chondrocalcinosis
Genes: ANKH

## Cystic Fibrosis With Meconium Ileus
Genes: CFTR, MUC1, SLC26A9

## Granulomatous Mycosis Fungoides
Genes: IL3RA


Collection: DisGeNET Gene-Disease Associations
